ribonucleotide metabolic process
Mus musculus, Gene Ontology annotations

The chemical reactions and pathways involving a ribonucleotide, a compound consisting of ribonucleoside (a base linked to a ribose sugar) esterified with a phosphate group at either the 3' or 5'-hydroxyl group of the sugar.

Identifier: GO:0009259
Synonyms: ribonucleotide metabolism
Parent terms: is a nucleotide metabolic process; is a ribose phosphate metabolic process
Child terms with annotated genes: purine ribonucleotide metabolic process (306); pyrimidine ribonucleotide metabolic process (34); ribonucleotide biosynthetic process (169); ribonucleotide catabolic process (105); FMN metabolic process (1)
Aspect: biological process
Further genes annotated only to more specific terms: 328
Evidence codes: IMP mutant phenotype

Genes annotated directly (1):
- Rnaseh2b (ribonuclease H2, subunit B): acts upstream of or within, IMP PMID:22802351
